Organism: Homo sapiens
Source: DisGeNET, all sources
Class: Disease or Syndrome

Score below 0.1, mostly text-mined (9):
AGT AGTR1 CCND1 CTNNB1 ACE H2AX REN TP53 AMACR

Disease: Barretts esophagus with dysplasia
UMLS: C1333324
